# Pyridoxine-dependent epilepsy ORPHA:3006

Organism: Homo sapiens
Source: Enrichr library Orphanet Augmented 2021
Set type: genes associated with a disease
Resource: http://www.orphadata.org/

Genes (103):
- CPS1 (carbamoyl-phosphate synthase 1)
- FBXO17 (F-box protein 17)
- AFM (afamin)
- ALDH6A1 (aldehyde dehydrogenase 6 family member A1)
- ALDH7A1 (aldehyde dehydrogenase 7 family member A1)
- TYRO3 (TYRO3 protein tyrosine kinase)
- SLC22A9 (solute carrier family 22 member 9)
- ZBTB8A (zinc finger and BTB domain containing 8A)
- FGB (fibrinogen beta chain)
- MASP1 (MBL associated serine protease 1)
- DOCK7 (dedicator of cytokinesis 7)
- C8A (complement C8 alpha chain)
- MYORG (myogenesis regulating glycosidase)
- WNK3 (WNK lysine deficient protein kinase 3)
- ABI2 (abl interactor 2)
- FGG (fibrinogen gamma chain)
- IGSF1 (immunoglobulin superfamily member 1)
- SERPINA11 (serpin family A member 11)
- SERPINA5 (serpin family A member 5)
- SULT2A1 (sulfotransferase family 2A member 1)
- PTGR1 (prostaglandin reductase 1)
- COL27A1 (collagen type XXVII alpha 1 chain)
- AGXT (alanine--glyoxylate aminotransferase)
- APOA5 (apolipoprotein A5)
- SLC38A3 (solute carrier family 38 member 3)
- CNKSR3 (CNKSR family member 3)
- ALDH1L1 (aldehyde dehydrogenase 1 family member L1)
- FETUB (fetuin B)
- SLC13A5 (solute carrier family 13 member 5)
- OBSL1 (obscurin like cytoskeletal adaptor 1)
- PRKAA2 (protein kinase AMP-activated catalytic subunit alpha 2)
- BPHL (biphenyl hydrolase like)
- MIR1915HG (MIR1915 host gene)
- ABCG5 (ATP binding cassette subfamily G member 5)
- ANGPTL3 (angiopoietin like 3)
- SERPINA7 (serpin family A member 7)
- SLC22A7 (solute carrier family 22 member 7)
- CGNL1 (cingulin like 1)
- TTPA (alpha tocopherol transfer protein)
- TAT (tyrosine aminotransferase)
- FGA (fibrinogen alpha chain)
- PNPLA3 (patatin like domain 3, 1-acylglycerol-3-phosphate O-acyltransferase)
- ARHGEF26 (Rho guanine nucleotide exchange factor 26)
- PLEKHA5 (pleckstrin homology domain containing A5)
- F2 (coagulation factor II, thrombin)
- RGN (regucalcin)
- TJP1 (tight junction protein 1)
- SLC1A2 (solute carrier family 1 member 2)
- FARP1 (FERM, ARH/RhoGEF and pleckstrin domain protein 1)
- PIPOX (pipecolic acid and sarcosine oxidase)
- EMP2 (epithelial membrane protein 2)
- ETNPPL (ethanolamine-phosphate phospho-lyase)
- ADGRA3 (adhesion G protein-coupled receptor A3)
- TACC2 (transforming acidic coiled-coil containing protein 2)
- SLC17A2 (solute carrier family 17 member 2)
- ABCG8 (ATP binding cassette subfamily G member 8)
- PON1 (paraoxonase 1)
- PLPBP (pyridoxal phosphate binding protein)
- PRXL2A (peroxiredoxin like 2A)
- AHSG (alpha 2-HS glycoprotein)
- SALL1 (spalt like transcription factor 1)
- SERPINA4 (serpin family A member 4)
- RBP1 (retinol binding protein 1)
- PROX1 (prospero homeobox 1)
- TF (transferrin)
- VSNL1 (visinin like 1)
- PRODH2 (proline dehydrogenase 2)
- PON3 (paraoxonase 3)
- C8B (complement C8 beta chain)
- CHST9 (carbohydrate sulfotransferase 9)
- SMLR1 (small leucine rich protein 1)
- F11 (coagulation factor XI)
- SLC38A4 (solute carrier family 38 member 4)
- APOB (apolipoprotein B)
- CSRP2 (cysteine and glycine rich protein 2)
- SLC16A2 (solute carrier family 16 member 2)
- F13B (coagulation factor XIII B chain)
- KNG1 (kininogen 1)
- PAH (phenylalanine hydroxylase)
- TSPAN6 (tetraspanin 6)
- CPB2 (carboxypeptidase B2)
- ENAH (ENAH actin regulator)
- CYP8B1 (cytochrome P450 family 8 subfamily B member 1)
- GGCX (gamma-glutamyl carboxylase)
- ITSN1 (intersectin 1)
- FIGN (fidgetin, microtubule severing factor)
- FERMT2 (FERM domain containing kindlin 2)
- APOH (apolipoprotein H)
- CXADR (CXADR cell adhesion molecule)
- HRG (histidine rich glycoprotein)
- SHANK2 (SH3 and multiple ankyrin repeat domains 2)
- CPN1 (carboxypeptidase N subunit 1)
- APOC3 (apolipoprotein C3)
- F7 (coagulation factor VII)
- MBL2 (mannose binding lectin 2)
- MPDZ (multiple PDZ domain crumbs cell polarity complex component)
- C2orf72 (chromosome 2 open reading frame 72)
- MLXIPL (MLX interacting protein like)
- AMBP (alpha-1-microglobulin/bikunin precursor)
- MAGI1 (membrane associated guanylate kinase, WW and PDZ domain containing 1)
- SORBS2 (sorbin and SH3 domain containing 2)
- SMOC1 (SPARC related modular calcium binding 1)
- BHMT (betaine--homocysteine S-methyltransferase)
